NR2E3 (nuclear receptor subfamily 2 group E member 3)
Homo sapiens, ChEA3 tissue library, skin

Content: genes co-expressed with the factor in samples of this tissue

Co-expressed genes (300):
RP11-234P3.4 ZNF736P3Y FOXR1 MAPRE1P1 RP11-463C14.1 ATP5MFP1 RP11-175B9.2 AL049758.2 RP1-261D10.1 RP11-237P21.1 KRT18P63 RP5-1053E7.2 RP13-539F13.2 SCAND3P1 MZT1P1 AC010525.5 RPL39P18 RP1-85D24.3 CTD-2282P23.1 ZNF29P SUMO2P18 GABRR1 RP5-1073F15.1 VPS26BP1 KNOP1P4
RP11-467J12.2 AC144568.4 CEP104 MTMR2 TADA2A GALM XXBAC-BPG111L9.8 RARS2 IMMP1LP1 RPS4XP1 RP11-1060J15.3 RAD18 NDUFS5P3 OR4A49P USP27X BP-2171C21.6 RPL7P43 CH17-219N22.1 RP11-716A19.3 TIMMDC1 PGAP4 TBC1D3G NRXN3 RPL18AP8 CTA-246H3.8
SMIM18 KLHL2P1 MRPL50P4 MAP10 CTD-2550O8.5 RNF212B TBC1D3H SLC31A1P1 RP11-759F5.1 RP11-51F16.8 IFNAR1 RP11-157L3.11 AC133141.1 SPAG11B GUSBP6 AC115283.1 MIP RP11-710M11.1 ELOCP19 MUM1 RP4-591B8.2 GOLGA3 DSTNP2 RP11-520P18.1 POLG2
VTI1A PDE12 TBC1D28 TOMM20P4 DDX27 APOC1P1 RP11-1O7.1 KRT18P54 RP3-352A20.1 RP11-271C24.3 TMSB10P1 TSEN2 CTB-49A3.1 ATP1B4 VAX1 TUBGCP5 TMEM169 RP11-51L5.7 FGF1 RP4-725G10.4 REC114 CNOT7P2 PPA2 DNAJC8P1 RPL21P112
HMGN1P15 PDE8B DNAJB13 GLRX2 RP11-462B18.1 ELL2 NUTF2P4 LINC00674 C3orf62 MSANTD4 AC068533.7 RP11-235E17.2 AEBP2 ASB7 ALKBH2 MISO1 CASP3 DDAH1 TXNDC9 GPR32 CCDC197 RP11-1084A12.1 ZNF763 ADAM11 RPS15AP16
SULT6B1 NALCN RIPK2 AL355480.3 DNAJC16 COA5 RRP8 PPP1R12A PIGM IL23R AQP6 TBX6 PHLDB2 HNRNPA1P29 ZPBP2 CSNK1A1 NAE1 RPS11P5 RPS15AP6 GYG1P2 NRADDP HNRNPA1P61 CTD-2194F4.2 C1orf198 AL354822.1
MUTYH HDGFP1 SUMO2P5 ATP1A4 RP11-46H11.2 PIP4P2 CRTAM POP4 MARCHF6 TBL1XR1 XKR5 TMEM150B TTC23L RSBN1 RP4-535B20.2 CLEC3A RPL23AP93 RP3-354N19.3 JKAMP PDCD1LG2 RPL9P28 PRH1 BSND CRAMP1 GTF2IP11
MORF4L1 RP11-203I2.2 MRRFP1 RPS4XP20 RP1-241P17.4 RPL34P6 ZNF583 RP11-331F4.4 GARRE1 CD300LG RP11-114F3.2 RP11-39C10.1 UBE2Q2P2 C15orf61 RPS14P4 DUSP11 LRRC39 ZNF554 PHB1P5 AC009362.2 PSG11 AGBL4 FXR1 SLC67A2 PTP4A2P2
AP006285.1 AP006285.2 SH2D6 RBMS3 MRPS36P1 LARP1BP1 PDHB BMS1P2 USP9YP14 PIP4K2A AC073476.1 HOXA10-HOXA9 SEPTIN7P4 KLRC1 PRXL2C AC092664.1 RP11-327P2.7 CRYZL1 AC005281.1 DHRSX LINC03042 C8orf74 ZNF433 RP11-505K9.4 HAMP
SDHCP2 ACYP2 SPDYE18 SH3GL3 CD58 TLCD3B AB019441.29 COX4I1P1 NFKBID SUCLA2P3 RP11-798K23.5 DMBT1L1 SUMO2P1 CCDC191 CFAP263 CH17-260O16.1 ABHD1 NOS2P3 TMEM138 KBTBD12 RAB33B RP11-290L7.5 RPL23AP44 RP11-160N1.11 PHYHD1
ZNF736P1Y METTL22 NYAP2 RPS27P25 ZNF786 PSD2 RP11-32B5.2 PDHX HECW1 INSL4 PRPF38A ARK2N AC016292.3 CCDC198 MTRES1 CYP3A43 AC008074.1 SLC13A5 PCNP ATP6V1D IFT81 AOX2P THUMPD2 RP5-967N21.7 RP11-809N15.3
ZNF681 MAGOH3P RP11-483G21.3 FGF22 SLC7A9 SLC36A3 CH17-248H7.3 RPL21P50 TFB1M SNRPD2P1 EXOC3L4 SLA2 PRAM1 USE1 ZNF345 RPS3AP14 RP11-58E21.1 NFU1P2 B3GNT6 STRC C1orf167 ASS1P4 TMEM266 RP11-793H13.12 TRPM6
